ERBB2-ERBB4 signaling pathway (GO:0038135)
Mus musculus, miEAA, GO Annotations indirect mature

microRNAs (9):
mmu-miR-17-5p mmu-miR-339-5p mmu-miR-146a-3p mmu-miR-338-5p mmu-miR-7b-5p mmu-miR-466f-3p mmu-miR-24-3p mmu-miR-340-5p mmu-miR-467f
